Organism: Saccharomyces cerevisiae S288C
Source: Gene Ontology annotations
Aspect: biological process
Evidence codes: IEA electronic annotation; IMP mutant phenotype

Genes annotated directly (3):
- MCM1 (transcription factor MCM1): involved in, IEA
- ARG81 (Arg81p): involved in, IMP PMID:10688655
- ARG80 (Arg80p): involved in, IMP PMID:12138185; IEA

GO term: regulation of arginine catabolic process
Any process that modulates the frequency, rate or extent of arginine catabolic process.
Identifier: GO:1900081
Synonyms: regulation of arginine breakdown; regulation of arginine catabolism; regulation of arginine degradation
Parent terms: is a regulation of amino acid metabolic process; is a regulation of amine catabolic process; is a regulation of small molecule metabolic process
Regulates: regulates L-arginine catabolic process
Child terms with annotated genes: negative regulation of arginine catabolic process (1)
